TG(22:5(7Z,10Z,13Z,16Z,19Z)/18:3(9Z,12Z,15Z)/22:6(4Z,7Z,10Z,13Z,16Z,19Z))[iso6]
Homo sapiens, Harmonizome dataset HMDB Metabolites of Enzymes

Link: http://www.hmdb.ca/metabolites/HMDB10549
Set type: metabolite
Association: protein-metabolite associations by manual literature curation
Measurement: association by literature curation

Genes (26):
APOC2, CEL, CES1, DGAT1, DGAT2, GPAT3, LIPC, LIPE, LIPF, LIPG, LPL, MGLL, MOGAT1, MOGAT2, MOGAT3, MTTP, P4HB, PLB1, PLIN4, PNLIP, PNLIPRP1, PNLIPRP2, PNLIPRP3, PNPLA2, PNPLA3,
PNPLA4
